# SESQUICANNABIGEROL

Organism: Homo sapiens
Source: Probes & Drugs

Targets (6):
- CNR1 (cannabinoid receptor 1): cellular pActivity 5.8
- CNR2 (cannabinoid receptor 2): cellular pActivity 6.45
- TRPA1 (transient receptor potential cation channel subfamily A member 1): cellular pActivity 5.84
- TRPM8 (transient receptor potential cation channel subfamily M member 8): cellular pActivity 6.02
- TRPV1 (transient receptor potential cation channel subfamily V member 1): cellular pActivity 5.3
- TRPV2 (transient receptor potential cation channel subfamily V member 2): cellular pActivity 5.6
